Relations of Homo sapiens RPLP1 in curated interaction databases, through Pathway Commons

RPLP1 interacts with AAR2 (BioGRID) [PMID 28515276]; ABL1 (IntAct/BioGRID) [PMID 25852190]; ACE2 (BioGRID) [PMID 36057605]; ACTB (IntAct) [PMID 15047060]; ACTC1 (BioGRID) [PMID 30890647]; ADARB1 (BioGRID) [PMID 33961781]; ADRB2 (BioGRID) [PMID 23798571]; ANKHD1 (BioGRID) [PMID 35831314]; ANKRD13B (IntAct/BioGRID/HPRD) [PMID 16169070]; ANLN (BioGRID) [PMID 31586073]; ANXA1 (IntAct) [PMID 15047060]; ANXA2 (IntAct) [PMID 15047060]; ANXA6 (IntAct) [PMID 15047060]; APP (IntAct/BioGRID) [PMID 25959826]; ARIH2 (BioGRID) [PMID 31253590]; ARRB2 (IntAct/BioGRID) [PMID 17620599]; ASCC2 (IntAct/BioGRID/HPRD) [PMID 16169070]; ATF1 (BioGRID) [PMID 22939629]; ATG13 (BioGRID) [PMID 35271311]; ATG16L1 (BioGRID) [PMID 30196744]; ATP5F1A (IntAct) [PMID 15047060]; ATP5MF (IntAct/BioGRID/HPRD) [PMID 16169070]; AURKB (BioGRID) [PMID 31586073]; AXL (IntAct/BioGRID) [PMID 31980649]; BAG1 (BioGRID) [PMID 34428256].
RPLP1 interacts with BAP1 (BioGRID) [PMID 35446349]; BIRC3 (BioGRID) [PMID 30948266]; BMI1 (BioGRID) [PMID 24457600]; BRCA1 (BioGRID) [PMID 26831064]; BRD7 (IntAct/BioGRID/HPRD) [PMID 16169070]; BTF3 (BioGRID) [PMID 33644029]; BTRC (BioGRID) [PMID 36199071]; C11orf58 (IntAct/BioGRID) [PMID 21900206]; C15orf39 (IntAct/HPRD) [PMID 16169070]; CALD1 (BioGRID) [PMID 35271311]; CAND1 (IntAct/BioGRID) [PMID 21145461]; CAPRIN1 (BioGRID) [PMID 35271311]; CAPZB (BioGRID) [PMID 35271311]; CD4 (IntAct/BioGRID) [PMID 15047060]; CDC42 (IntAct/BioGRID) [PMID 31980649]; CDIPT (IntAct/BioGRID) [PMID 21900206]; CDK2AP2 (IntAct/BioGRID) [PMID 21900206]; CDK9 (BioGRID) [PMID 26209609]; CEP135 (IntAct) [PMID 35709258]; CEP63 (IntAct) [PMID 35709258]; CFTR (IntAct/BioGRID) [PMID 26618866, 29924966]; CHD3 (BioGRID) [PMID 28977666]; CHD4 (BioGRID) [PMID 28977666]; CHMP4B (BioGRID) [PMID 31586073]; CHMP4C (BioGRID) [PMID 31586073].
RPLP1 interacts with CIT (BioGRID) [PMID 31586073]; CLIC1 (IntAct/BioGRID) [PMID 21988832]; CNBP (IntAct/BioGRID) [PMID 28514442]; COPRS (BioGRID) [PMID 24981860]; COPS5 (IntAct/BioGRID) [PMID 21145461]; COPS6 (IntAct/BioGRID) [PMID 21145461]; CSNK2A1 (IntAct/BioGRID) [PMID 22113938, 35271311]; CSNK2A2 (BioGRID) [PMID 35271311]; CTBP1 (IntAct) [PMID 31041561]; CTCF (BioGRID) [PMID 35271311]; CUL1 (IntAct/BioGRID) [PMID 21145461]; CUL2 (IntAct/BioGRID) [PMID 21145461]; CUL3 (IntAct/BioGRID) [PMID 21145461, 35563538]; CUL4A (IntAct/BioGRID) [PMID 21145461]; CUL4B (IntAct/BioGRID) [PMID 21145461]; CUL5 (IntAct/BioGRID) [PMID 21145461]; CYLD (BioGRID) [PMID 27591049]; DDRGK1 (BioGRID) [PMID 32807901]; DDX39B (BioGRID) [PMID 35271311]; DDX3X (IntAct) [PMID 15047060]; DDX5 (IntAct) [PMID 15047060]; DDX6 (BioGRID) [PMID 35271311]; DHRS2 (IntAct) [PMID 15047060]; DICER1 (BioGRID) [PMID 35831314]; DNAJC2 (BioGRID) [PMID 35271311].
RPLP1 interacts with DRG1 (BioGRID) [PMID 35271311]; ECT2 (BioGRID) [PMID 31586073]; EEF1A1 (IntAct/BioGRID/HPRD) [PMID 16169070]; EEF1B2 (IntAct) [PMID 15047060]; EFTUD2 (BioGRID) [PMID 28515276]; EIF2S3 (BioGRID) [PMID 35271311]; EIF3A (BioGRID) [PMID 22939629]; EIF3B (IntAct) [PMID 15047060]; EIF3C (IntAct) [PMID 15047060]; EIF3D (IntAct) [PMID 15047060]; EIF3E (IntAct) [PMID 15047060]; EIF3I (IntAct) [PMID 15047060]; EIF3K (IntAct) [PMID 15047060]; EIF3M (IntAct) [PMID 15047060]; EIF4A2 (IntAct) [PMID 15047060]; EIF5 (BioGRID) [PMID 35271311]; EMC4 (BioGRID) [PMID 35271311]; EMC9 (BioGRID) [PMID 35271311]; ENO1 (IntAct) [PMID 15047060]; ENY2 (BioGRID) [PMID 35271311]; ESR2 (BioGRID) [PMID 29509190]; FARSB (IntAct/BioGRID) [PMID 15047060, 22863883]; FBP1 (BioGRID) [PMID 32041737]; FBXW7 (BioGRID) [PMID 33658012]; FHIP1B (IntAct) [PMID 34882091].
RPLP1 interacts with FOXL2 (BioGRID) [PMID 22544055]; FUS (BioGRID) [PMID 22939629]; FZR1 (BioGRID) [PMID 33306668]; G3BP1 (BioGRID) [PMID 35271311]; G3BP2 (BioGRID) [PMID 35271311]; GABARAP (IntAct) [PMID 20562859]; GABARAPL1 (IntAct) [PMID 20562859]; GABARAPL2 (IntAct) [PMID 20562859]; GAPDH (IntAct) [PMID 15047060]; GEMIN7 (IntAct/BioGRID) [PMID 21900206]; GNAI2 (IntAct) [PMID 15047060]; GRB10 (IntAct/BioGRID) [PMID 31980649]; GRB7 (BioGRID) [PMID 34718347]; GSK3B (IntAct/BioGRID) [PMID 21900206]; GSPT1 (BioGRID) [PMID 35271311]; H1-1 (BioGRID) [PMID 33961781]; H1-4 (BioGRID) [PMID 33961781]; H2BC10 (IntAct) [PMID 15047060]; H2BC4 (IntAct) [PMID 15047060]; H2BC6 (IntAct) [PMID 15047060]; H2BC7 (IntAct) [PMID 15047060]; H2BC8 (IntAct) [PMID 15047060]; H4C1 (BioGRID) [PMID 30804502]; H4C11 (BioGRID) [PMID 30804502]; H4C12 (BioGRID) [PMID 30804502].
RPLP1 interacts with H4C13 (BioGRID) [PMID 30804502]; H4C14 (BioGRID) [PMID 30804502]; H4C15 (BioGRID) [PMID 30804502]; H4C16 (BioGRID) [PMID 30804502]; H4C2 (BioGRID) [PMID 30804502]; H4C3 (BioGRID) [PMID 30804502]; H4C4 (BioGRID) [PMID 30804502]; H4C5 (BioGRID) [PMID 30804502]; H4C6 (BioGRID) [PMID 30804502]; H4C8 (BioGRID) [PMID 30804502]; H4C9 (BioGRID) [PMID 30804502]; HDAC6 (BioGRID) [PMID 35676659]; HEXIM1 (BioGRID) [PMID 29845934]; HMGB2 (BioGRID) [PMID 35271311]; HNF4A (BIND) [PMID 14988562]; HNRNPA1 (IntAct) [PMID 15047060]; HNRNPA2B1 (IntAct) [PMID 15047060]; HNRNPD (IntAct) [PMID 15047060]; HNRNPH1 (IntAct/BioGRID) [PMID 15047060, 35271311]; HNRNPU (BioGRID) [PMID 22939629]; HSP90AA1 (IntAct) [PMID 15047060]; HSP90AB1 (IntAct) [PMID 15047060]; HSPA5 (BioGRID) [PMID 22939629, 36042349]; HSPA8 (IntAct) [PMID 15047060]; HSPD1 (IntAct) [PMID 15047060].
RPLP1 interacts with IBTK (IntAct/BioGRID) [PMID 26496610]; IFIT1 (IntAct/BioGRID) [PMID 21642987]; IFIT2 (IntAct/BioGRID) [PMID 21642987]; IGBP1 (BioGRID) [PMID 22939629]; IGF2BP1 (BioGRID) [PMID 35271311]; ILF3 (BioGRID) [PMID 35271311]; INS (BioGRID) [PMID 32457219]; INTS11 (IntAct/BioGRID) [PMID 24981860]; IRF2 (IntAct/BioGRID) [PMID 30833792]; ITFG1 (BioGRID) [PMID 25437307]; JMJD6 (BioGRID) [PMID 33684176]; JUN (IntAct) [PMID 25609649]; KATNAL2 (BioGRID) [PMID 35831314]; KDM4D (IntAct/BioGRID) [PMID 24981860]; KIF14 (BioGRID) [PMID 31586073]; KIF20A (BioGRID) [PMID 31586073]; KIF23 (BioGRID) [PMID 31586073]; KPNB1 (IntAct) [PMID 15047060]; LARP7 (BioGRID) [PMID 26725010, 29845934]; LCK (IntAct) [PMID 15047060]; LIN28A (IntAct) [PMID 34816099]; LIN37 (IntAct) [PMID 17531812]; LMBR1L (BioGRID) [PMID 31073040]; LRIF1 (BioGRID/HPRD) [PMID 16169070]; LRPPRC (IntAct) [PMID 15047060].
RPLP1 interacts with LRRK1 (IntAct) [PMID 24947832]; LRRK2 (IntAct) [PMID 31046837]; MAGEB2 (BioGRID) [PMID 33961781]; MAP1LC3A (IntAct) [PMID 20562859]; MAP1LC3B (IntAct/BioGRID) [PMID 20562859, 21900206]; MAP3K14 (IntAct/BioGRID) [PMID 30833792]; MAPRE1 (BioGRID) [PMID 35271311]; MAPT (IntAct/BioGRID) [PMID 35063084, 36634849]; MAX (BIND) [PMID 12808131]; MEPCE (BioGRID) [PMID 29845934]; METAP2 (BioGRID) [PMID 35271311]; MGMT (BioGRID) [PMID 16226712]; MME (IntAct) [PMID 15047060]; MOV10 (BioGRID) [PMID 35831314]; MPC2 (IntAct/BioGRID/HPRD) [PMID 16169070]; MRPS35 (BioGRID) [PMID 22939629]; MYC (BIND/BioGRID) [PMID 12808131, 35013218, 36424410]; MYCN (BioGRID) [PMID 35013218]; MYL12A (IntAct) [PMID 15047060]; MYL6 (IntAct) [PMID 15047060]; NAA15 (IntAct) [PMID 15496142]; NAA40 (BioGRID) [PMID 33916271]; NCAPD3 (IntAct) [PMID 29028794]; NCAPH (BioGRID) [PMID 35271311]; NCL (IntAct/BioGRID) [PMID 15047060, 27049334].
RPLP1 interacts with NEDD8 (IntAct/BioGRID) [PMID 21145461]; NEK4 (IntAct/BioGRID) [PMID 25798074]; NPM1 (IntAct/BioGRID) [PMID 15047060, 23402259, 33961781, 35271311]; NR2C2 (BioGRID) [PMID 30463901]; NSF (IntAct/BioGRID/HPRD) [PMID 16169070]; NT5C2 (BioGRID) [PMID 35831314]; NUDCD2 (BioGRID) [PMID 32665550]; NUDT21 (IntAct/BioGRID/HPRD) [PMID 16169070, 21900206]; NUDT3 (IntAct/BioGRID/HPRD) [PMID 16169070, 21900206]; OAS3 (IntAct/BioGRID) [PMID 30833792]; ONECUT1 (BIND) [PMID 14988562]; PCNA (IntAct) [PMID 26030842]; PDCD4 (IntAct) [PMID 12054647]; PDZD8 (BioGRID) [PMID 35271311]; PFDN1 (IntAct/BioGRID/HPRD) [PMID 16169070]; PHB1 (IntAct/BioGRID) [PMID 15047060, 27025967]; PIH1D1 (BioGRID) [PMID 28515276]; POC5 (IntAct) [PMID 35709258]; PPP1CC (BioGRID) [PMID 30344098]; PPP2CB (IntAct/BioGRID) [PMID 21900206]; PPP2R2B (IntAct) [PMID 19156129]; PRC1 (BioGRID) [PMID 31586073]; PRDX4 (HPRD) [PMID 12054647]; PRKCZ (BioGRID) [PMID 29491746]; PRKN (BioGRID) [PMID 32929329].
RPLP1 interacts with PRKRA (BioGRID) [PMID 33961781]; PRPF8 (BioGRID) [PMID 28515276]; PSPC1 (BioGRID) [PMID 35271311]; PTN (IntAct/BioGRID/HPRD) [PMID 16169070]; RAB27A (IntAct/BioGRID) [PMID 30833792]; RACK1 (IntAct/BioGRID) [PMID 15047060, 35271311]; RAF1 (BioGRID) [PMID 36244648]; RAN (IntAct) [PMID 15047060]; RARA (BioGRID) [PMID 23402259, 33961781, 35271311]; RB1CC1 (BioGRID) [PMID 34226595]; RBM39 (BioGRID) [PMID 35271311]; RBM42 (BioGRID) [PMID 35271311]; RBM45 (IntAct/BioGRID) [PMID 26979993]; RBM8A (BioGRID) [PMID 35271311]; RBX1 (BioGRID) [PMID 30349055]; RC3H1 (BioGRID) [PMID 30209976]; RC3H2 (BioGRID) [PMID 30209976]; RCHY1 (BioGRID) [PMID 21988832, 34091597]; RECQL4 (BioGRID) [PMID 29229926]; REST (BioGRID) [PMID 27976729]; RIF1 (IntAct) [PMID 16169070]; RIGI (BioGRID) [PMID 32513696]; RIN3 (IntAct/BioGRID) [PMID 32552912]; RIPK4 (IntAct/BioGRID) [PMID 26972000]; RNF113A (BioGRID) [PMID 35819319].
RPLP1 interacts with RNF2 (BioGRID) [PMID 24457600]; RPA2 (IntAct/BioGRID/HPRD) [PMID 16169070]; RPL10 (BioGRID) [PMID 26344197]; RPL10A (BioGRID) [PMID 26344197, 35831314]; RPL11 (IntAct/BioGRID) [PMID 15047060, 22939629, 26344197, 35271311, 35831314]; RPL12 (BioGRID) [PMID 22939629, 26344197]; RPL13 (BioGRID) [PMID 26344197, 33961781, 35271311]; RPL13A (BioGRID) [PMID 33961781]; RPL14 (BioGRID) [PMID 26344197, 33961781]; RPL15 (BioGRID) [PMID 26344197]; RPL17 (BioGRID) [PMID 35831314]; RPL18 (IntAct/BioGRID) [PMID 15047060, 26344197]; RPL18A (BioGRID) [PMID 26344197]; RPL19 (BioGRID) [PMID 22863883, 26344197, 35271311]; RPL21 (BioGRID) [PMID 26344197]; RPL22 (IntAct) [PMID 15047060]; RPL23 (BioGRID) [PMID 22939629, 26344197]; RPL23A (BioGRID) [PMID 26344197, 35831314]; RPL24 (BioGRID) [PMID 26344197]; RPL27 (BioGRID) [PMID 26344197]; RPL27A (BioGRID) [PMID 26344197]; RPL28 (BioGRID) [PMID 26344197]; RPL29 (BioGRID) [PMID 26344197, 35831314]; RPL3 (BioGRID) [PMID 26344197, 33961781]; RPL30 (BioGRID) [PMID 26344197].
RPLP1 interacts with RPL31 (BioGRID) [PMID 26344197]; RPL34 (BioGRID) [PMID 26344197]; RPL36 (BioGRID) [PMID 26344197, 33961781]; RPL37A (IntAct/BioGRID) [PMID 26344197, 27184079]; RPL38 (BioGRID) [PMID 26344197, 35831314]; RPL4 (BioGRID) [PMID 22939629, 26344197, 35271311, 35831314]; RPL5 (BioGRID) [PMID 26344197, 35271311]; RPL6 (BioGRID) [PMID 22939629, 26344197]; RPL7 (IntAct/BioGRID) [PMID 15047060, 26344197]; RPL7A (IntAct/BioGRID) [PMID 15047060, 22939629, 26344197, 33961781]; RPL9 (BioGRID) [PMID 26344197]; RPL9P7 (BioGRID) [PMID 26344197]; RPL9P8 (BioGRID) [PMID 26344197]; RPLP0 (IntAct/BioGRID) [PMID 15047060, 22135285, 22863883, 22939629, 26344197, 33961781 and 1 more]; RPLP0P6 (BioGRID) [PMID 22939629]; RPLP2 (IntAct/BioGRID/HPRD) [PMID 10856704, 11277934, 22135285, 22909382, 22939629, 26344197 and 1 more]; RPS10 (IntAct/BioGRID) [PMID 15047060, 22939629, 26344197]; RPS11 (BioGRID) [PMID 22939629]; RPS12 (IntAct) [PMID 15047060]; RPS13 (IntAct/BioGRID) [PMID 15047060, 22939629, 26344197]; RPS14 (BioGRID) [PMID 26344197]; RPS15 (BioGRID) [PMID 22939629]; RPS15A (BioGRID) [PMID 22939629, 26344197]; RPS16 (BioGRID) [PMID 22939629, 26344197, 35271311]; RPS17 (BioGRID) [PMID 22939629].
RPLP1 interacts with RPS18 (IntAct/BioGRID) [PMID 15047060, 26344197]; RPS19 (IntAct/BioGRID) [PMID 15047060, 22939629, 26344197]; RPS2 (BioGRID) [PMID 22939629, 26344197]; RPS20 (BioGRID) [PMID 26344197]; RPS21 (BioGRID) [PMID 22939629]; RPS23 (BioGRID) [PMID 22939629, 26344197]; RPS24 (IntAct/BioGRID) [PMID 15047060, 22939629]; RPS25 (BioGRID) [PMID 22939629, 26344197]; RPS26 (BioGRID) [PMID 22939629, 26344197]; RPS27A (BioGRID) [PMID 22939629]; RPS3 (IntAct/BioGRID) [PMID 22939629, 26344197, 27184079]; RPS3A (IntAct/BioGRID) [PMID 15047060, 22939629, 26344197]; RPS4X (IntAct/BioGRID) [PMID 15047060, 22939629, 26344197]; RPS5 (BioGRID) [PMID 22939629, 26344197]; RPS6 (IntAct/BioGRID) [PMID 22939629, 26344197, 29568061, 33961781]; RPS6KA6 (IntAct/BioGRID) [PMID 21900206]; RPS7 (IntAct/BioGRID) [PMID 15047060, 22939629, 26344197]; RPS8 (IntAct/BioGRID) [PMID 15047060, 22939629, 26344197]; RPS9 (IntAct) [PMID 15047060]; RPSA (IntAct/BioGRID) [PMID 15047060, 22939629, 26344197]; RRP1B (IntAct) [PMID 20926688]; RRS1 (IntAct/BioGRID) [PMID 28514442, 33961781]; RTCB (BioGRID) [PMID 35271311]; SAT1 (IntAct/BioGRID/HPRD) [PMID 16169070]; SEC61B (BioGRID) [PMID 35271311].
RPLP1 interacts with SEPSECS (BioGRID) [PMID 35831314]; SGO1 (HPRD) [PMID 16541025]; SIRT7 (BioGRID) [PMID 22586326]; SNAI1 (BioGRID) [PMID 29331416]; SNRNP70 (BioGRID) [PMID 29802200]; SPDL1 (BioGRID) [PMID 30258100]; SRP14 (BioGRID) [PMID 35271311]; SRP19 (BioGRID) [PMID 35271311]; SRP68 (BioGRID) [PMID 35271311]; SRP72 (BioGRID) [PMID 35271311]; SRP9 (BioGRID) [PMID 35271311]; SRSF6 (BioGRID) [PMID 33961781]; SSB (BioGRID) [PMID 35271311]; SSRP1 (IntAct) [PMID 15047060]; SUOX (IntAct/BioGRID) [PMID 32296183]; SURF6 (BioGRID) [PMID 33961781]; TAB1 (IntAct/BioGRID) [PMID 21900206]; TAF1 (BIND) [PMID 12808131]; TIPARP (BioGRID) [PMID 35439318]; TMEM165 (BioGRID) [PMID 22939629]; TNF (BioGRID) [PMID 27545878]; TNIP2 (BioGRID) [PMID 27609421]; TNPO1 (IntAct) [PMID 15047060]; TOP2A (BioGRID) [PMID 35271311]; TP53 (BioGRID) [PMID 31152661].
RPLP1 interacts with TPT1 (IntAct/BioGRID) [PMID 21900206, 35271311]; TRIM25 (IntAct/BioGRID) [PMID 22810585, 29117863]; TRIM31 (BioGRID) [PMID 34650049]; TRIM67 (BioGRID) [PMID 36215168]; TUBA1A (IntAct) [PMID 15047060]; TUBB (IntAct) [PMID 15047060]; TUBB2A (IntAct/BioGRID) [PMID 16169070]; UBB (IntAct) [PMID 15047060]; UBE2D3 (IntAct/BioGRID) [PMID 21900206]; UBE2O (BioGRID) [PMID 34921745]; UBL4A (BioGRID) [PMID 23246001]; UFL1 (BioGRID) [PMID 32807901]; USP14 (BioGRID) [PMID 30425250]; VDAC1 (IntAct) [PMID 15047060]; VDAC2 (IntAct) [PMID 15047060]; VDAC3 (IntAct) [PMID 15047060]; VIM (IntAct) [PMID 15047060]; VIRMA (BioGRID) [PMID 29507755]; VRK3 (BioGRID) [PMID 28927264]; WWP2 (BioGRID) [PMID 31048545]; XRCC6 (IntAct/BioGRID/HPRD) [PMID 16169070]; YBX1 (IntAct) [PMID 15047060]; ZBTB18 (IntAct) [PMID 35800763]; ZC3H18 (IntAct/BioGRID) [PMID 29298432]; ZEB1 (BioGRID) [PMID 34462429].
RPLP1 interacts with ZFP36L2 (BioGRID) [PMID 29449217]; ZNF346 (BioGRID) [PMID 33961781]; ZNF668 (BioGRID) [PMID 33961781]; ZRANB1 (BioGRID) [PMID 35944360].
RPLP1 is in a complex with ACTA2 (CORUM) [PMID 12777385]; ACTG2 (CORUM) [PMID 12777385]; BRIX1 (CORUM) [PMID 12777385]; DDX21 (CORUM) [PMID 12777385]; DHX9 (CORUM) [PMID 12777385]; DICER1 (CORUM) [PMID 17507929]; EBNA1BP2 (CORUM) [PMID 12777385]; EEF1A1 (CORUM) [PMID 12777385]; EEF2 (CORUM) [PMID 12777385]; EIF6 (CORUM) [PMID 17507929]; FAU (CORUM) [PMID 14681386]; FBL (CORUM) [PMID 12777385]; GNL3 (CORUM) [PMID 12777385]; H1-10 (CORUM) [PMID 12777385]; H1-3 (CORUM) [PMID 12777385]; H2BC14 (CORUM) [PMID 12777385]; HNRNPA1 (CORUM) [PMID 12777385]; HNRNPM (CORUM) [PMID 12777385]; HNRNPU (CORUM) [PMID 12777385]; IGF2BP1 (CORUM) [PMID 12777385]; ILF2 (CORUM) [PMID 12777385]; ILF3 (CORUM) [PMID 12777385]; LUC7L2 (CORUM) [PMID 12777385]; LYAR (CORUM) [PMID 12777385]; MOV10 (CORUM) [PMID 17507929].
RPLP1 is in a complex with MYBBP1A (CORUM) [PMID 12777385]; NAP1L1 (CORUM) [PMID 12777385]; NCL (CORUM) [PMID 12777385]; NOLC1 (CORUM) [PMID 12777385]; NOP56 (CORUM) [PMID 12777385]; NOP58 (CORUM) [PMID 12777385]; NPM1 (CORUM) [PMID 12777385]; PWP1 (CORUM) [PMID 12777385]; RBM28 (CORUM) [PMID 12777385]; RNA28S5 (IntAct) [PMID 14681455, 25901680, 26684695, 30075139, 34081545, 36517592]; RNA5-8S5 (IntAct) [PMID 14681455, 25901680, 26684695, 30075139, 34081545, 36517592]; RNA5S17 (IntAct) [PMID 14681455, 25901680, 26684695, 30075139, 34081545, 36517592]; RPL10 (IntAct/CORUM) [PMID 12777385, 14681386, 14681455, 25901680, 26684695, 30075139 and 2 more]; RPL10A (IntAct/CORUM) [PMID 12777385, 14681386, 14681455, 17507929, 25901680, 26684695 and 3 more]; RPL10L (IntAct) [PMID 14681455, 25901680, 30075139]; RPL11 (IntAct/CORUM) [PMID 12777385, 14681386, 14681455, 17507929, 25901680, 26684695 and 3 more]; RPL12 (IntAct/CORUM) [PMID 12777385, 14681386, 14681455, 17507929, 25901680, 26684695 and 3 more]; RPL13 (IntAct/CORUM) [PMID 12777385, 14681386, 14681455, 17507929, 25901680, 26684695 and 3 more]; RPL13A (IntAct/CORUM) [PMID 12777385, 14681386, 14681455, 25901680, 26684695, 30075139 and 2 more]; RPL14 (IntAct/CORUM) [PMID 12777385, 14681386, 14681455, 17507929, 25901680, 26684695 and 3 more]; RPL15 (IntAct/CORUM) [PMID 12777385, 14681386, 14681455, 17507929, 25901680, 26684695 and 3 more]; RPL17 (IntAct/CORUM) [PMID 12777385, 14681386, 14681455, 25901680, 26684695, 30075139 and 2 more]; RPL18 (IntAct/CORUM) [PMID 12777385, 14681386, 14681455, 25901680, 26684695, 30075139 and 2 more]; RPL18A (IntAct/CORUM) [PMID 12777385, 14681386, 14681455, 17507929, 25901680, 26684695 and 3 more]; RPL19 (IntAct/CORUM) [PMID 12777385, 14681386, 14681455, 17507929, 25901680, 26684695 and 3 more].
RPLP1 is in a complex with RPL21 (IntAct/CORUM) [PMID 12777385, 14681386, 14681455, 17507929, 25901680, 26684695 and 3 more]; RPL22 (CORUM) [PMID 12777385, 14681386]; RPL23 (IntAct/CORUM) [PMID 12777385, 14681386, 14681455, 25901680, 26684695, 30075139 and 2 more]; RPL23A (IntAct/CORUM) [PMID 12777385, 14681386, 14681455, 25901680, 26684695, 30075139 and 2 more]; RPL24 (IntAct/CORUM) [PMID 12777385, 14681386, 14681455, 25901680, 26684695, 30075139 and 2 more]; RPL26 (CORUM) [PMID 12777385, 14681386]; RPL27 (IntAct/CORUM) [PMID 12777385, 14681386, 14681455, 17507929, 25901680, 26684695 and 3 more]; RPL27A (IntAct/CORUM) [PMID 12777385, 14681386, 14681455, 25901680, 26684695, 30075139 and 2 more]; RPL28 (IntAct/CORUM) [PMID 12777385, 14681386, 14681455, 17507929, 25901680, 26684695 and 3 more]; RPL29 (IntAct/CORUM) [PMID 12777385, 14681386, 14681455, 25901680, 26684695, 30075139 and 2 more]; RPL3 (IntAct/CORUM) [PMID 12777385, 14681386, 14681455, 25901680, 30075139]; RPL30 (IntAct/CORUM) [PMID 12777385, 14681386, 14681455, 17507929, 25901680, 26684695 and 3 more]; RPL31 (IntAct/CORUM) [PMID 12777385, 14681386, 14681455, 25901680, 26684695, 30075139 and 2 more]; RPL32 (IntAct/CORUM) [PMID 12777385, 14681386, 14681455, 17507929, 25901680, 26684695 and 3 more]; RPL34 (IntAct/CORUM) [PMID 14681386, 14681455, 17507929, 25901680, 26684695, 30075139 and 2 more]; RPL35 (IntAct/CORUM) [PMID 12777385, 14681386, 14681455, 25901680, 26684695, 30075139 and 2 more]; RPL35A (IntAct/CORUM) [PMID 12777385, 14681386, 14681455, 17507929, 25901680, 26684695 and 3 more]; RPL36 (IntAct/CORUM) [PMID 12777385, 14681386, 14681455, 17507929, 25901680, 26684695 and 3 more]; RPL36A (IntAct/CORUM) [PMID 12777385, 14681386, 14681455, 25901680, 26684695, 30075139 and 2 more]; RPL37 (IntAct/CORUM) [PMID 14681386, 14681455, 25901680, 26684695, 30075139, 34081545 and 1 more]; RPL37A (IntAct/CORUM) [PMID 12777385, 14681386, 14681455, 17507929, 25901680, 26684695 and 3 more]; RPL38 (IntAct/CORUM) [PMID 14681386, 14681455, 25901680, 26684695, 30075139, 34081545 and 1 more]; RPL39 (IntAct/CORUM) [PMID 12777385, 14681386, 14681455, 25901680, 26684695, 30075139 and 2 more]; RPL39L (IntAct) [PMID 14681455, 25901680, 30075139]; RPL3L (IntAct) [PMID 14681455, 25901680, 26684695, 30075139, 34081545, 36517592].
RPLP1 is in a complex with RPL4 (IntAct/CORUM) [PMID 12777385, 14681386, 14681455, 25901680, 26684695, 30075139 and 2 more]; RPL41 (IntAct/CORUM) [PMID 14681386, 14681455, 25901680, 26684695, 30075139, 34081545 and 1 more]; RPL5 (IntAct/CORUM) [PMID 12777385, 14681386, 14681455, 25901680, 26684695, 30075139 and 2 more]; RPL6 (IntAct/CORUM) [PMID 12777385, 14681386, 14681455, 25901680, 26684695, 30075139 and 2 more]; RPL7 (IntAct/CORUM) [PMID 12777385, 14681386, 14681455, 17507929, 25901680, 26684695 and 3 more]; RPL7A (IntAct/CORUM) [PMID 12777385, 14681386, 14681455, 17507929, 25901680, 26684695 and 3 more]; RPL8 (IntAct/CORUM) [PMID 12777385, 14681386, 14681455, 25901680, 26684695, 30075139 and 2 more]; RPL9 (IntAct/CORUM) [PMID 12777385, 14681386, 14681455, 25901680, 26684695, 30075139 and 2 more]; RPL9P7 (IntAct/CORUM) [PMID 12777385, 14681386, 14681455, 25901680, 26684695, 30075139 and 2 more]; RPL9P8 (IntAct/CORUM) [PMID 12777385, 14681386, 14681455, 25901680, 26684695, 30075139 and 2 more]; RPLP0 (IntAct/CORUM) [PMID 12777385, 14681386, 14681455, 25901680, 26684695, 30075139 and 2 more]; RPLP2 (IntAct/CORUM) [PMID 12777385, 14681386, 14681455, 17507929, 25901680, 26684695 and 3 more]; RPS10 (CORUM) [PMID 14681386]; RPS11 (CORUM) [PMID 12777385, 14681386]; RPS12 (CORUM) [PMID 12777385, 14681386]; RPS13 (CORUM) [PMID 12777385, 14681386]; RPS14 (CORUM) [PMID 12777385, 14681386]; RPS15 (CORUM) [PMID 12777385, 14681386]; RPS15A (CORUM) [PMID 12777385, 14681386]; RPS16 (CORUM) [PMID 12777385, 14681386]; RPS17 (CORUM) [PMID 12777385, 14681386]; RPS18 (CORUM) [PMID 12777385, 14681386]; RPS19 (CORUM) [PMID 14681386]; RPS2 (CORUM) [PMID 12777385, 14681386]; RPS20 (CORUM) [PMID 14681386].
RPLP1 is in a complex with RPS21 (CORUM) [PMID 14681386]; RPS23 (CORUM) [PMID 12777385, 14681386]; RPS24 (CORUM) [PMID 12777385, 14681386]; RPS25 (CORUM) [PMID 14681386]; RPS26 (CORUM) [PMID 14681386]; RPS27 (CORUM) [PMID 14681386]; RPS27A (CORUM) [PMID 14681386]; RPS28 (CORUM) [PMID 14681386]; RPS29 (CORUM) [PMID 12777385, 14681386]; RPS3 (CORUM) [PMID 14681386]; RPS3A (CORUM) [PMID 12777385, 14681386]; RPS4X (CORUM) [PMID 14681386]; RPS4Y1 (CORUM) [PMID 14681386]; RPS5 (CORUM) [PMID 14681386]; RPS6 (CORUM) [PMID 12777385, 14681386]; RPS7 (CORUM) [PMID 12777385, 14681386]; RPS8 (CORUM) [PMID 12777385, 14681386]; RPS9 (CORUM) [PMID 12777385, 14681386]; RPSA (CORUM) [PMID 14681386]; RSL1D1 (CORUM) [PMID 12777385]; RSL24D1 (CORUM) [PMID 17507929]; SCYL2 (CORUM) [PMID 12777385]; SLC25A5 (CORUM) [PMID 12777385]; SNU13 (CORUM) [PMID 12777385]; SRP14 (CORUM) [PMID 12777385].
RPLP1 is in a complex with SRPK1 (CORUM) [PMID 12777385]; TCOF1 (CORUM) [PMID 12777385]; TOP1 (CORUM) [PMID 12777385]; TUBA1A (CORUM) [PMID 12777385]; TUBB1 (CORUM) [PMID 12777385]; TUFM (CORUM) [PMID 12777385]; U2AF1 (CORUM) [PMID 12777385]; U2AF2 (CORUM) [PMID 12777385]; UBA52 (IntAct/CORUM) [PMID 14681386, 14681455, 25901680, 26684695, 30075139, 34081545 and 1 more]; YBX1 (CORUM) [PMID 12777385].